Disease: autosomal recessive limb-girdle muscular dystrophy type 2P
Species: Caenorhabditis elegans
Database: Alliance of Genome Resources disease annotations
Description: An autosomal recessive limb-girdle muscular dystrophy that has material basis in homozygous mutation in the gene encoding alpha-dystroglycan (DAG1) on chromosome 3p21.
Identifier: DOID:0110293
Synonyms: LGMD2P; MDDGC9; muscular dystrophy-dystroglycanopathy (limb-girdle) type C9; MUSCULAR DYSTROPHY-DYSTROGLYCANOPATHY, LIMB-GIRDLE, DAG1-RELATED; muscular dystrophy, limb-girdle, type 2P
Parent terms: is a autosomal recessive limb-girdle muscular dystrophy; is a muscular dystrophy-dystroglycanopathy; is a intellectual disability
Evidence codes: IEA electronic annotation

Associated genes (2):
- dgn-2 (Peptidase S72 domain-containing protein): implicated via orthology, IEA based on DAG1 (Hsa), Dag1 (Mmu)
- dgn-1 (Dystroglycan 1): implicated via orthology, IEA based on DAG1 (Hsa), Dag1 (Mmu)
